microRNA set: rRNA pseudouridine synthesis (GO:0031118)
Species: Homo sapiens
Database: miEAA, GO Annotations indirect mature

microRNAs (9):
hsa-miR-324-3p, hsa-miR-218-5p, hsa-miR-25-3p, hsa-miR-935, hsa-miR-124-3p, hsa-miR-151a-5p, hsa-miR-26b-5p, hsa-miR-330-5p, hsa-miR-16-5p
